# Dorsal medial ganglionic eminence precursor cell, Medial ganglionic eminence

Organism: Homo sapiens
Source: CellMarker 2.0
Tissue: Medial ganglionic eminence
Condition: normal

Marker genes (4):
- MSEIS2: experiment (PMID 34737447)
- NR2F1 (nuclear receptor subfamily 2 group F member 1): experiment (PMID 34737447)
- ZFHX3 (zinc finger homeobox 3): experiment (PMID 34737447)
- ZNF503 (zinc finger protein 503): experiment (PMID 34737447)

Papers: Interneuron origin and molecular diversity in the human fetal brain. Nature neuroscience 2021 (PMID 34737447)
